ZNF41 (zinc finger protein 41)
Homo sapiens, ChEA3 tissue library, brain

Content: genes co-expressed with the factor in samples of this tissue

Co-expressed genes (300):
FAM8A6P, RP13-643D4.1, ZNF14, ZNF883, NT5C2, CH17-472G23.4, ZNF555, ANGPTL7, LRIG3, RP5-882O7.1, BRS3, KIT, RP11-71H17.1, LRIF1, ZBTB35, AC092646.2, RP11-146B14.1, TMPOP2, GALK2, INHCAP, TCF4, ST6GAL2, KRT8P24, TMPRSS11A, SUMO1P2,
CYP2D6, RP11-38C17.1, ZCCHC2, TADA1, RPL31P58, THAP12P9, RAB11FIP1P1, ZNF644, WDR88, SLC35A5, RP11-70K10.2, LRPPRC, TDRD9, ZSCAN30, MRPL30P1, LIG4, RP11-90P5.1, RP11-144C15.1, RGPD3, RAP2A, HERC1, GFPT2, ALG1L10P, RP11-548K12.6, LGI1,
RGPD8, GABRA2, INTS4P2, ZMYM5, SRRD, AL365181.1, NLGN1, PLIN4, GOLPH3L, ANKRD12, UBA5, GPRASP3, JAZF1, EPM2AIP1, SEC13P1, DMTF1, CLCN1, RASGRP1, MAGEA9, EFTUD2, SPAG9, ADGRB3, LY75-CD302, SLC4A4, CTD-2302A16.2,
OR2B8, KCNQ3, PIAS2, ANKK1, OTUD6B, RP11-846F4.10, ACTG1P18, AC136896.2, MAGEA9B, CH17-264B6.4, RP11-108A14.2, INTS4P1, PJA2, RGPD6, ZDHHC23, KRT8P43, FAM86KP, ATP13A5, RP11-746P2.5, VPS36, NDST2, RPL31P52, ADGB, RAB3IP, PLPPR1,
CEP20, NPM1P26, KCNV1, ARHGAP21, ZMYND11, APC, MAP2, CCDC182, FMO5, BIRC6, TG, ZNF436, APPL2, C2CD5, SH3GL1P1, REEP5, GRIA3, RNF38, ANKRD36BP2, FAM135B, ZNF211, SEPTIN7, CA15P1, RTN4, ACTL7B,
OR11A1, B3GAT2, RC3H2, ANKRD20A5P, AC254560.1, HECTD1, ACSL3, PPP1R9A, ACSM6, GRIA2, ANK2, RP11-646J21.7, TLR4, ZMYM2, AKT3, SUCLG2P4, FMNL2, TMEM182, ANKRD20A19P, GRIA1, APOBEC1, PGAM1P10, SHC3, ZNF431, TAOK3,
DCLK1, IL6ST, NRXN1, CCDC66, FAM171B, BTBD1, FGF10, ATP2B1, HCFC2, EIF4B, LYST, OXR1, RP11-359H18.2, PDE4DIP, HSF5, PAICSP3, LRRC7, RUFY2, TRDN, ZNF271P, NOL11, AC013264.1, ABHD18, TAOK1, RAPGEF2,
ZYG11B, CACNA2D1, SLFN11, BTF3L4P2, ALG1L13P, OR8B7P, ZBTB1, NCKAP1, SLC5A3, WDFY3, CCDC190, RB1CC1, MYCBP2, USP34, MYO5A, KCNIP1, ROCK2, MARCKS, HOOK3, C12orf71, RP11-548K12.7, OR2A9P, MTND4P14, NFAT5, HGD,
SMG1, NBEA, JMY, ATXN1, PRKCA, MESTP3, SERINC1, PRDM7, RANP2, AKAP11, KMT2C, PCNX1, STXBP5, MYORG, DST, ARHGAP30, TRIM2, REPS2, MED14, CPEB4, WDR47, APOM, DCHS2, SORBS1, ZNF585B,
NR3C1, SPTBN1, EPS15, RP11-677O4.4, AFF4, LRRC3B, DGKI, KIF5C, NTN5, BBOX1, ARHGEF7, DIP2B, VPS13C, FUT9, RP5-892G5.2, CDKL5, PDP1, HAPSTR1, GPR61, PSD3, CSMD1, RPL36P19, HERC2P9, GPD2, TMOD2,
NR3C2, LRP1B, CLASP2, DLG2, RP11-33I11.3, CHL1, TNIK, MICU1, CACNB4, KALRN, ACOT11, ITPRID2, SCN1A, MIR9-1HG, PDCD10, CLCN3, DIS3, RGS6, RELCH, SGIP1, CAMSAP2, SNX14, SMARCA2, PPP2CB, KAT2B,
MDGA2, DCAF6, ZNF140, MORN4, BMPR2, FAT3, KCNMA1, MUC20, HCN1, RPL21P11, IRAK1BP1, SACS, KIDINS220, CTD-2301A4.3, GUCY1A2, INO80D, AC010642.2, PTPRT, PPP2R2B, MAGI2, CPEB2, KIF21A, PIK3CG, LNX1, ARHGEF12
